# Microphthalmia, Cataracts, and Iris Abnormalities

Organism: Homo sapiens
Source: Rat Genome Database disease ontology annotations
Evidence codes: IAGP association of genotype and phenotype; ISO sequence orthology

Genes annotated directly (2):
- SMAD4 (SMAD family member 4): ISO PMID:20735985
- VSX2 (visual system homeobox 2): IAGP from ClinVar PMID:25741868

Identifier: DOID:9003342
Parent terms: is a microphthalmia; is a coloboma; is a cataract
